Disease: Coffin-Siris syndrome 4
Species: Saccharomyces cerevisiae S288C
Database: Alliance of Genome Resources disease annotations
Description: A Coffin-Siris syndrome that has material basis in an autosomal dominant mutation of the SMARCA4 gene on chromosome 19p13.2.
Identifier: DOID:0070046
Synonyms: autosomal dominant mental retardation 16; CSS4; INTELLECTUAL DISABILITY, AUTOSOMAL DOMINANT 16; MRD16
Parent terms: is a Coffin-Siris syndrome
Evidence codes: IEA electronic annotation

Associated genes (2):
- SNF2 (SWI/SNF catalytic subunit SNF2): implicated via orthology, IEA based on SMARCA4 (Hsa)
- STH1 (RSC chromatin remodeling complex ATPase subunit STH1): implicated via orthology, IEA based on SMARCA4 (Hsa)
